Organism: Homo sapiens
Source: Harmonizome dataset HMDB Metabolites of Enzymes
Set type: metabolite
Association: protein-metabolite associations by manual literature curation
Measurement: association by literature curation

Genes (34):
DGAT2, LIPG, PNLIP, SLC27A1, PNPLA3, CPT1B, APOB, CPT2, MOGAT3, LIPF, DGAT1, CES1, CD36, CPT1A, MTTP, LIPA, LPL, PNPLA4, APOE, PNLIPRP2, P4HB, CEL, MOGAT2, PLB1, APOA4,
APOA1, PNLIPRP1, MGLL, APOA5, LIPC, CETP, APOC3, LIPE, MOGAT1

Gene list: TG(22:5(4Z,7Z,10Z,13Z,16Z)/18:3(6Z,9Z,12Z)/18:4(6Z,9Z,12Z,15Z))
Link: http://www.hmdb.ca/metabolites/HMDB55039
